aspartate-tRNA ligase activity
Gallus gallus, Gene Ontology annotations

Catalysis of the reaction: ATP + L-aspartate + tRNA(Asp) = AMP + diphosphate + L-aspartyl-tRNA(Asp).

Identifier: GO:0004815
Synonyms: aspartyl-tRNA synthetase activity
Parent terms: is a aminoacyl-tRNA ligase activity
Aspect: molecular function
Evidence codes: IBA biological aspect of ancestor; IEA electronic annotation

Genes annotated directly (2):
- DARS2 (aspartyl-tRNA synthetase 2, mitochondrial): enables, IBA; IEA
- DARS (aspartyl-tRNA synthetase): enables, IEA
